Transcription factor: ZNF670 (zinc finger protein 670)
Species: Homo sapiens
Database: ChEA3 tissue library, fibroblast
Content: genes co-expressed with the factor in samples of this tissue

Co-expressed genes (300):
RP11-376N17.4, NDUFB4P6, RCHY1, HNRNPLL, GTF3C6, PCOTH, MTND3P22, PSMA4, CALM2, PPP2R3C, ORC5, LPAR5, LDHAL6FP, RP11-744K17.3, THAP5, RP11-767L7.2, IQUB, CAPZA2, GLRX3, AC109829.1, NUP35, TXNL1, MIS12, DDIT4L, PFN2,
PTGES3, CNBP, RIOK2, COMMD2, BCAS2, RAB1A, ZNF93, CMC1, MMADHC, ADORA2B, PDCD5, GNAI1, MARCHF7, GNG5, RP11-337A23.5, SUB1, SRP9, SMAP1, SMN2, HAT1, CTD-2021K4.1, PSMA2, AL135791.1, GMNN, RMI1,
PABPC1P7, MORF4L2, ARF4, COPS8, GS1-304P7.1, METTL5, UBLCP1, DNAAF2, CYCS, YEATS4, DCAF4L2, SDCBP, RBBP4, PGBDF, ORC3, SRSF3, LSM5, CCT8, GTF2H2C_2, RP11-460N20.4, AC026954.6, GPBAR1, EEF1E1, SNX3, TAS2R31,
UBE2D3, SRP19, RP11-737F10.1, CDC123, HMGN2P47, PSMD14, BCAT1, ZUP1, DPY30, HAUS1, PSMC6, RP11-678D18.1, BZW1, GGCT, LY96, KRT10, RP11-385D13.1, PLRG1, LTV1, ALG8, HSPA14, HSPE1-MOB4, VBP1, MRPL2P1, ABCE1,
CEP57L1P1, ZFAND6, SNRPG, ZNF29P, SNRPE, CEP57, DCAF13, H2AZ1, INTS8, STARD3NL, ZNF480, PCMT1, CHAC2, COX6CP3, UBE2V2, C2orf69, RP11-572P18.1, ANAPC10, METAP2, ING3, RP11-404K5.1, PYURF, RP11-145A3.4, RP11-852E15.1, ECHDC1,
PSMA3, MRFAP1L1, ACTL6A, KIFBP, RAP1B, ZSCAN5C, UBA3, RPS7P2, PSMD10, ACP1, PPA1, DASS-161H22.6, HDAC2, C5orf22, CEP57L1, PCGF6, SUCLA2, SPCS2, TBPL1, HNRNPH1, SUMO1, DCPH1, RWDD3, PRDX3, ZNF107,
TAF9B, ISOC1, KATNBL1, TMEM167A, PNRC2, TGDS, TMEM126A, PSMA1, RPF1, METTL25, RAN, AC011043.1, TXNDC9, COQ3, MRPS18C, VTA1, UBE2D1, ACP4, TRIQK, SELENOF, RNF13, GS1-115M3.4, MRPS35, AC006539.3, LYPLAL1,
SYPL1, DUSP12, PHF6, MORN2, MRPL39, SH3BGRL, HIGD1A, GMNC, EXOSC8, SHLD2P3, FO538757.2, FANCL, ERLEC1, MED21, RPS13, SKP1, GTF2A2, ABRACL, XXBAC-BPG32J3.20, SSB, GLO1, GIN1, ANKRD34C, HMGB1, AKR1B1P4,
CACYBP, PSMD12, RP11-495P10.10, AP3S1, SSBP1, CENPK, AP1S2, ATP6V1G2-DDX39B, CENPQ, EEF1AKMT2, DNTTIP2, CGRRF1, ATG3, HNRNPH2, KIF18A, PIGW, MTERF3, CCDC117, PIP4K2A, TSN, EXTL2, PUS7L, GNG11, SDR9C7, ASF1A,
NDUFC2, KPNA2, TCEAL8, GTF2E1, TPRKB, RP11-453D16.2, NUDT21, TOMM5, MOSPD1, SYN3, NAE1, YWHAZ, DNAJB9, PPID, GTF2H2B, ANAPC13, EIF1B, COX16, ZMPSTE24, FTH1P24, SCN10A, SLC22A16, PPIL4, API5, TMEM230,
TAF9, PPIL1, NAA15, C3orf38, COPS2, MOB4, ZCRB1, RP11-719N22.1, S100PBP, SMC4P1, NDUFAF4, SYF2, SPATA9, TMEM243, CH17-13I23.3, RARS1, CNN3, SMARCAD1, PDCD10, CKS2, SNRPGP17, PITPNB, ABITRAM, PSMD6, CCDC43,
RAP1GDS1, BRCA2, SPATA12, BTF3L4, ELMOD2, AC069063.2, RAD54B, CHCHD3, SLC25A5, PARP2, COQ10B, LRR1, TDP2, LDHB, MRM2, DBF4, MTFR2, HMGN2P9, GRPEL2, LCMT1, EIF4E, NDUFV2P1, GOLT1B, GCSHP5, FNTA
